Set: Progressive Microcephaly
Species: Homo sapiens
Database: Harmonizome dataset DisGeNET Gene-Phenotype Associations
Description: Progressive microcephaly is diagnosed when the head circumference falls progressively behind age- and gender-dependent norms. (Human Phenotype Ontology, HP_0000253)
Link: https://www.disgenet.org/browser/0/1/0/C1850456
Set type: phenotype
Association: gene-phenotype associations curated from genetic association studies
Measurement: genetic association by data aggregation from genome-wide association and other genetic association studies

Genes (67):
TSEN15 ALG12 TOE1 PCLO POMK TRAPPC4 TREX1 PYCR2 EFTUD2 PTRH2 TRAPPC6B SLC25A22 EXOSC3 CSTB CLP1 VPS53 SNAP29 RARS2 WWOX ASNS ATP6V0A2 MECP2 ATP6V1E1 DPM2 ZSWIM6
CDC45 RNASEH2A COG1 PNKP TSEN54 SOX4 PLAA PCDH12 CASK IQSEC2 PNPO TSEN2 RNF113A SCN8A SLC39A14 SLC1A4 CDKL5 QARS1 NUP214 ARFGEF2 FOXG1 STAMBP VARS1 SLC2A1 MFSD2A
SPTAN1 MED17 PPT1 SLC25A19 ATP6V1A ACO2 SEPSECS COG8 AMPD2 RPL10 CCDC88A COG7 ZNHIT3 RNASEH2C CYFIP2 CDC42 BRAT1
